Organism: Homo sapiens
Source: miEAA, GO Annotations indirect mature

microRNAs (63):
hsa-miR-204-5p hsa-miR-21-5p hsa-miR-520c-3p hsa-miR-155-3p hsa-miR-199a-5p hsa-miR-200c-3p hsa-miR-181a-5p hsa-miR-558 hsa-miR-124-3p hsa-miR-16-5p hsa-miR-125b-5p hsa-miR-23b-3p hsa-miR-7-5p hsa-miR-128-3p hsa-miR-449b-5p hsa-miR-4487 hsa-miR-373-3p hsa-miR-217-5p hsa-miR-15a-5p hsa-miR-548at-5p hsa-miR-6499-3p hsa-miR-215-5p hsa-let-7c-5p hsa-miR-142-5p hsa-miR-155-5p
hsa-miR-181b-5p hsa-miR-34a-5p hsa-miR-15b-5p hsa-miR-6771-3p hsa-miR-421 hsa-miR-331-3p hsa-miR-4474-5p hsa-miR-218-5p hsa-miR-133b hsa-miR-132-3p hsa-miR-138-5p hsa-miR-22-3p hsa-miR-449a hsa-miR-15b-3p hsa-miR-34a-3p hsa-miR-335-5p hsa-miR-26b-5p hsa-miR-103a-3p hsa-miR-3160-3p hsa-miR-1247-3p hsa-miR-181c-5p hsa-miR-29c-3p hsa-miR-192-5p hsa-miR-5694 hsa-miR-221-3p
hsa-miR-126-3p hsa-miR-6516-5p hsa-miR-495-5p hsa-miR-125a-5p hsa-miR-9-5p hsa-miR-216a-5p hsa-miR-199b-5p hsa-miR-302a-5p hsa-miR-195-5p hsa-miR-543 hsa-miR-92a-3p hsa-miR-455-3p hsa-miR-148b-3p

microRNA set: NAD-dependent protein deacetylase activity (GO:0034979)
